burden
Homo sapiens, Harmonizome dataset GeneRIF Biological Term Annotations

Set type: biological term
Association: gene-biological term associations from literature-supported statements describing functions of genes
Measurement: association by literature curation

Genes (159):
EDN1 CST3 AR ECHDC1 CXCL13 HSPD1 IFI27 TP53 CPB2 CXCR4 TLR9 MYH9 ABCA1 CCL18 IL4 KRT9 HAVCR2 CCL17 CTNNB1 SPP1 MMP3 MMP8 IDH2 NF1 CYP2D6
ABCG8 ERBB2 CFI CD163 CUX1 CLLU1 IL6 TGFB1 LPA MMP2 COMP APOA1 S100A8 PTPRC CXCL9 CCND3 SLC40A1 FTL ID1 NR3C1 B2M BDNF SERPINA1 KCNQ1 GRP
APOB TERT MMP9 FTH1 HBA1 IFNB1 MTOR TNFSF12 IL10 STUB1 CEACAM1 GSK3B NPPB S100A9 ESR1 TNFSF10 CYP2C19 TNFSF11 RNF146 HDAC6 CRP HRAS MIR326 EXT1 TARDBP
FLT3 BRAF PIM1 P2RY12 VEGFA SFTPB IDH1 TFRC CCL2 ANGPT2 HAMP HTT SMAD7 APOE OXT SOD3 IL17F CYBB CHGA HMGB1 NPM1 HMOX1 NPHP1 ALAD CALR
IGFBP3 STAT5A AGER IFNA1 SOD1 GGT2P FABP4 APC PDCD1 MEIS1 HMGN1 MUC1 ADIPOQ WIF1 TIMP1 IL17A NTRK2 CD40LG GP1BA VIM VWF APP S100A6 BRCA2 HLA-B
ALDH1A1 CDKN1A MC1R MAN2C1 HSPA4 SLC15A2 HLA-A ACO1 EXT2 MLH1 MAPT IGF1 CD36 BRCA1 CCR5 MIR96 IREB2 JAK2 HTR4 PSEN1 KIT NPY HIF1A STAT3 MYD88
TNFRSF11B KIR3DL2 GATA3 PLA2G7 SMAD3 SLC6A4 CP CLU KL
